GO term: SAM complex
Organism: Saccharomyces cerevisiae S288C
Source: Gene Ontology annotations
Aspect: cellular component
Evidence codes: IBA biological aspect of ancestor; IDA direct assay; IEA electronic annotation; IMP mutant phenotype; IPI physical interaction
A large complex of the mitochondrial outer membrane that mediates sorting of some imported proteins to the outer membrane and their assembly in the membrane; functions after import of incoming proteins by the mitochondrial outer membrane translocase complex.
Identifier: GO:0001401
Synonyms: mitochondrial sorting and assembly machinery complex; TOB complex
Parent terms: is a mitochondrial outer membrane translocase complex

Genes annotated directly (5):
- MCO6 (Mco6p): part of, IDA PMID:38377000
- MDM10 (Mdm10p): part of, IPI with SAM35 PMID:17410204; IPI with SAM37 PMID:17410204; IPI with SAM50 PMID:17410204; IBA
- SAM35 (SAM complex subunit SAM35): part of, IDA PMID:15067005; IDA PMID:15205677; IMP PMID:15205677; IPI PMID:23911324
- SAM37 (SAM complex subunit SAM37): part of, IDA PMID:12891361; IPI PMID:23911324; IEA; IBA
- SAM50 (SAM complex subunit SAM50): part of, IDA PMID:14570913; IPI PMID:23911324; IBA
